Organism: Homo sapiens
Source: ChEA3 tissue library, upper GI
Content: genes co-expressed with the factor in samples of this tissue

Co-expressed genes (300):
ZNF414, KLLN, LRTM1, PRRG3, PCDHB1, NABP1, RP5-994D16.11, TRIM41, ESRRB, RP11-154D6.2, TPH1, PCDHGA10, GPM6A, ITGAX, ZNF26, RP11-179A10.2, SHOX, LCMT2, SLC25A48, AC006509.7, FADS3, RIC8B, SLITRK2, SENP7, TTC39C,
SLC13A5, SLC3A1, BROX, BAP1, HMGN1P14, NR6A1, PLEKHA3, CACNA1A, PPM1N, ZNF397, SYT14, ARID3A, ZNF268, RP11-93O17.2, BICC1, SCIN, RP11-217O12.1, SLC2A4, PRCP, MIXL1, NTNG1, CRB1, RPS3AP46, PPARA, SLC30A7,
MYOG, CCNI2, CTD-2062F14.2, NOG, RP13-93L13.2, GDPGP1, COX7B, PLCE1, WIPF3, OSBPL6, SLC60A2P1, GMFB, SULT1A1, RP11-38O23.4, ME2, NKX3-1, RP11-229P13.2, RP11-325O24.5, DCD, RP11-484L7.1, HTATSF1P1, GSTM3, SCYL3, ARHGEF26, GTF2IP13,
KLHL34, CARD8, GCNT4, MMAB, RP11-617J18.1, PLD5, ZNF70, TRABD2A, OR9Q1, RP3-455H14.1, USP8, RDH11, TMEM106B, MLLT3, TTC19, SINHCAFP3, EYA1, RP11-290O12.1, HS3ST3B1, ADAM17, HS3ST1, SPATA4, RP11-24B13.2, OR2AH1P, BTBD7P1,
MIA2, ZNF557, NPM1P40, GRIN2A, PARD6B, SLX4IP, LMOD3, MSR1, ZNF426, APOOL, SRGAP1, RP11-22C8.1, L2HGDH, SDC3, BTN3A2, CDIN1, PAX5, DPPA4, ZNHIT1, SOCS2, HEPACAM, RIC3, MIMS1, MTO1, SENP5,
PLA2G4C, SRGAP2B, CADPS, SPATA17, ANKRD1, CTD-2299E8.1, ZSWIM1, RP11-628J14.1, GABBR2, REX1BD, FOXP1, CHST12, UBE2W, PCNX2, RP5-928E24.4, SIX3, RPSAP48, HMGB1P32, NAALADL2, CNNM2, KCNJ3, RP11-347C12.9, RNASEH2B, OR4C50P, AC000367.1,
EBF1, FBXO33, CNR2, ATAD3C, ZNF280B, RP11-694O4.1, TFDP2, PTEN, WDR43, MACC1, NEUROD2, ZBTB20, RP11-93H10.1, LMO3, IREB2, LLNLF-187D8.1, MRPS23, UGT2B11, RIT1, NCALD, C10orf67, AVL9, USF1, AC008810.1, AL135745.1,
SFI1, RP11-354K4.1, GBP1P1, ADH6, LRRC69, EEF1A1P31, HNRNPA1P54, BAG4, BMPR1B, MIX23, FAM124A, FAM107A, RP1-321E8.4, HSPA8P17, CPEB1, IL5RA, YIPF4, SAG, ZNF83, GIGYF1, SLITRK4, GRM3, GVINP2, ZNF100, ZNF688,
GTF2H5, PGBD4, CDH6, PCDHA5, CAMK2B, SENP2, AC098614.3, FBXL18, MT-ND4L, MAFF, B3GAT2, ASB3, ZNF302, GPR32P1, SAMD3, MYLK3, TTC39B, TIMM50, USP27X, RGS16, MRPS18BP2, CCL5, FGF12, RP1-34L19.1, EIF3LP3,
SCAND2P, TMTC3, ZNG1E, SOX11, RNF122, PDGFA, CA14, RBM22P2, MTHFD2P1, NF1P6, GPR85, ZNF7, NLRP9P1, MED15P7, SSX9P, VN1R8P, DAW1, MGAT2P1, RPGRIP1, CYP46A1, NDUFS5P5, XKR3, RP11-696N14.3, RPL23AP26, PIAS2,
SRSF6, ZNF480, PTGIR, RP11-113I24.1, ELL2P3, THUMPD1P1, AC109486.1, KLRD1, RNF152, CNTLN, TMEM212, CTD-2521M24.4, MSX1, RP11-486M3.2, TNFRSF13C, XXBAC-BPGBPG34I8.2, FGF8, ZNF333, CFAP69, APOBEC3D, AC073465.1, LCLAT1, SPTLC3, RP6-43L17.1, EFR3B,
CKBP1, ASB8, CTD-2045M21.1, TAAR5, RPL13AP, ZNF541, ZNF527, ASTN2, DCUN1D3, RNF6P1, PLA2R1, DNMT3A, LYPD4, RAD51C, DPP6, CALM1P2, CEP43, FAM231C, SEC63P2, DMWD, Z97634.3, COMP, RP11-480O10.2, ZC3H11D, OR4G11P

Transcription factor: EMX2 (empty spiracles homeobox 2)
